Organism: Danio rerio
Source: Alliance of Genome Resources disease annotations
Evidence codes: IEA electronic annotation

Associated genes (1):
- dync1h1 (dynein, cytoplasmic 1, heavy chain 1): implicated via orthology, IEA based on DYN1 (Sce), DYNC1H1 (Hsa)

Disease: spinal muscular atrophy with lower extremity predominant 1
A spinal muscular atrophy with lower extremity predominance that has material basis in heterozygous mutation in the DYNC1H1 gene on chromosome 14q32.
Identifier: DOID:0070351
Synonyms: Kugelberg-Welander syndrome, autosomal dominant; lower extremity-predominant spinal muscular atrophy 1, autosomal dominant; proximal juvenile spinal muscular atrophy, autosomal dominant; SMA-LED; SMALED1; Spinal Muscular Atrophy, Childhood, Proximal, Autosomal Dominant
Parent terms: is a spinal muscular atrophy with lower extremity predominant
